Structure: germ line (part 4 of 5)
Species: Caenorhabditis elegans
Database: WormBase anatomy annotations
Description: cell line which early in development becomes differentiated from the remaining somatic cell line, and alone has the potential to undergo meiosis and form gametes.
Identifier: WBbt:0005784
Parent terms: is a Cell; is a Tissue; part of reproductive system
Child terms with annotated genes: germ cell (2755); germline precursor cell (1931)
Further genes annotated only to more specific terms: 1044

Genes expressed here: enriched, WBPaper00044760; WBPaper00051039; WBPaper00065841, continued:
- pot-1 (Protection of telomeres homolog 1)
- ptr-2 (SSD domain-containing protein)
- ran-2 (Ran GTPase-activating protein 2)
- rpb-12 (DNA-directed RNA polymerases I, II, and III subunit RPABC4)
- smc-4 (Structural maintenance of chromosomes protein 4)
- tag-115 (SAC3/GANP/THP3 conserved domain-containing protein)
- tdc-1 (Tyrosine decarboxylase)
- timm-17B.2 (Translocase, Inner Mitochondrial Membrane)

Genes expressed here: enriched, WBPaper00044760; WBPaper00051039; WBPaper00061340 (107):
- R148.4 (MARVEL domain-containing protein)
- F21F3.4 (DUF4708 domain-containing protein)
- D2030.7 (C2H2-type domain-containing protein)
- C48B4.6 (uncharacterized protein)
- bath-2 (BTB domain-containing protein)
- F56C9.6 (LsmAD domain-containing protein;ZM domain-containing protein)
- B0261.7 (Zf-tcix domain-containing protein)
- C55B7.11 (Protein OSCP1)
- bath-3 (BTB domain-containing protein)
- C16C8.12 (SKA2 domain-containing protein)
- C48B4.7 (uncharacterized protein)
- btb-20 (BTB domain-containing protein)
- F46F11.8 (C2H2-type domain-containing protein)
- C48B4.10 (uncharacterized protein)
- nxf-2 (Nuclear RNA export factor 2)
- C16C8.16 (Ubiquitin-like domain-containing protein)
- K08F4.3 (Translocon-associated protein subunit beta)
- bath-5 (BTB domain-containing protein)
- melo-2 (C3H1-type domain-containing protein)
- mip-1 (HTH OST-type domain-containing protein)
- C16C8.14 (Ubiquitin-like domain-containing protein)
- szy-4 (Suppressor of ZYg-1)
- R04D3.2 (uncharacterized protein)
- EEED8.14 (MATH domain-containing protein)
- C29A12.1 (uncharacterized protein)
- gex-5 (RING-type domain-containing protein)
- C30F12.4 (LITAF domain-containing protein)
- B0001.7 (Movement protein)
- C05C10.7 (uncharacterized protein)
- F52C6.2 (Ubiquitin-like domain-containing protein)
- sdha-2 (Succinate dehydrogenase)
- F07H5.10 (Decapping nuclease)
- F55G1.6 (RING-CH-type domain-containing protein)
- K07A1.1 (uncharacterized protein)
- F56C9.3 (Cation efflux protein cytoplasmic domain-containing protein)
- C16C8.11 (Ubiquitin-like domain-containing protein)
- dsb-3 (Double-Strand Break factor)
- exo-1 (Exonuclease 1)
- cpg-4 (Chondroitin proteoglycan 4)
- egg-5 (Inactive protein-tyrosine phosphatase egg-5)
- rtel-1 (Regulator of telomere elongation helicase 1 homolog)
- C16A11.5 (DUF7809 domain-containing protein;FRIGIDA-like protein;PX domain-containing protein)
- F55A11.8 (Reverse transcriptase domain-containing protein)
- lab-1 (Long arms of the bivalent protein 1)
- F30F8.1 (RING-type domain-containing protein)
- C36B1.11 (uncharacterized protein)
- bath-30 (BTB domain-containing protein)
- clec-88 (C-type lectin domain-containing protein;C-type lectin domain-containing protein 88)
- skpt-1 (F-box domain-containing protein)
- bath-4 (BTB domain-containing protein)
- syp-4 (Synaptonemal complex protein 4)
- C28C12.12 (DUF4806 domain-containing protein)
- toca-2 (Transducer of Cdc42-dependent actin assembly protein 2 homolog)
- F45F2.11 (Protein kinase domain-containing protein)
- ztf-1 (Heterogeneous nuclear ribonucleoprotein C homolog)
- nos-1 (Nanos-type domain-containing protein)
- egg-3 (Protein tyrosine phosphatase-like protein egg-3)
- C50C3.1 (zinc finger CCCH domain-containing protein)
- F13D12.5 (uncharacterized protein)
- rmh-1 (RecQ-mediated genome instability protein 1 homolog)
- EEED8.3 (lipocalin/fatty-acid binding family protein)
- mip-2 (HTH OST-type domain-containing protein)
- F54D5.2 (Decapping nuclease)
- B0304.2 (uncharacterized protein)
- ythc-2 (putative ATP-dependent RNA helicase spindle-E)
- D2005.4 (TPR_REGION domain-containing protein)
- gfat-2 (glutamine--fructose-6-phosphate transaminase (isomerizing))
- him-5 (High Incidence of Males (increased X chromosome loss))
- puf-6 (Pumilio domain-containing protein 6)
- F44E7.5 (F-box domain-containing protein)
- got-2.1 (Aspartate aminotransferase)
- lsl-1 (C2H2-type domain-containing protein)
- C28A5.2 (REJ domain-containing protein)
- K09H9.7 (C2H2-type domain-containing protein)
- mjl-1 (ABC2_membrane domain-containing protein)
- coh-3 (Rad21/Rec8-like protein C-terminal eukaryotic domain-containing protein)
- madf-6 (MADF domain-containing protein)
- vha-18 (putative V-type proton ATPase subunit H 1)
- ztf-15 (C2H2-type domain-containing protein)
- btb-19 (BTB domain-containing protein)
- F35C11.5 (Phospholipase A2)
- wht-2 (ABC transporter domain-containing protein)
- edg-1 (Protein edg-1)
- pot-2 (Protection of telomeres homolog 2)
- cas-2 (C-CAP/cofactor C-like domain-containing protein)
- C08F8.3 (uncharacterized protein)
- C37C3.9 (BTB domain-containing protein)
- bath-1 (BTB domain-containing protein)
- msh-2 (DNA mismatch repair proteins mutS family domain-containing protein)
- C48B4.11 (uncharacterized protein)
- prom-1 (FBXO47 ARM repeats region domain-containing protein)
- C46A5.6 (uncharacterized protein)
- R07B7.2 (PUM-HD domain-containing protein)
- fbxa-95 (F-box domain-containing protein)
- bath-28 (F-box domain-containing protein)
- zif-1 (Zinc finger-interacting factor 1)
- madf-8 (MADF domain-containing protein)
- C48B4.8 (uncharacterized protein)
- K06H7.7 (uncharacterized protein)
- rnf-1 (RING-type domain-containing protein)
- H05L14.2 (RING-type E3 ubiquitin transferase)
- fbxa-101 (DUF38 domain-containing protein)
- fubl-4 (K Homology domain-containing protein)
- C16C8.4 (Ubiquitin-like domain-containing protein)
- simr-1 (Protein simr-1)
- puf-7 (Pumilio domain-containing protein 7)
- F56F11.4 (AAA+ ATPase domain-containing protein)

Genes expressed here: enriched, WBPaper00044760; WBPaper00065841 (90):
B0280.17, B0379.7, C02F5.5, C04F12.7, C05B5.2, C06A8.6, C06G4.4, C09D4.3, C10G11.8, C14C10.1, C15C6.2, C15H11.1, C17F3.1, C17F3.3, C17H12.12, C17H12.3, C27D6.3, C27D8.1, C27D8.2, C30G7.3, C32E8.4, C33F10.11, C33F10.12, C34D4.3, C35E7.9,
C36H8.1, C38C3.3, C45G9.4, C45G9.9, C48E7.7, clc-10, cylc-2, dod-23, egl-1, F08H9.2, F10C1.3, F14D2.5, F15D4.6, F17C8.7, F17E9.5, F20H11.4, F23C8.7, F27C1.1, F32B4.2, F34D10.8, F36A2.12, F40F9.3, F41E6.15, F45E4.6, F52H3.6,
F58E6.5, fipr-5, fipr-9, gipc-1, gipc-2, ipla-5, K01D12.7, K04H4.5, K05F1.9, K07A1.4, K07A3.3, K08F4.5, lys-4, msd-4, msp-31, msp-33, msp-38, msp-45, msp-49, msp-50, msrp-1, mstr-2, nspd-5, nspd-9, nsph-3.2,
R09E10.6, R105.1, rmd-3, snf-9, spe-18, ssp-10, ssp-35, ssp-9, ssq-1, sss-1, vit-1, vit-2, vit-3, vit-4, vit-6

Genes expressed here: enriched, WBPaper00044760; WBPaper00048644; WBPaper00051039 (8):
- gtf-2H1 (BSD domain-containing protein)
- kle-2 (Condensin-2 complex subunit kle-2)
- ndx-7 (Putative nudix hydrolase 7)
- npp-19 (Nucleoporin NUP35)
- npp-23 (WD_REPEATS_REGION domain-containing protein)
- R05G6.4 (Nitric oxide synthase-interacting protein homolog)
- rsp-4 (putative splicing factor, arginine/serine-rich 4)
- srrt-1 (Serrate RNA effector molecule homolog)

Genes expressed here: enriched, WBPaper00044760; WBPaper00051039; WBPaper00061651 (9):
- B0035.3 (Macro domain-containing protein)
- B0041.8 (Plus3 domain-containing protein)
- F32D8.5 (Transmembrane protein 70 homolog, mitochondrial)
- htz-1 (Histone H2A.V)
- K10D2.5 (uncharacterized protein)
- pqn-59 (Prion-like (glutamine/asparagine-rich) domain bearing protein pqn-59)
- rbm-3.2 (RRM domain-containing protein)
- rpl-23A.2 (Large ribosomal subunit protein uL23B)
- smn-1 (Tudor domain-containing protein)

Genes expressed here: enriched, WBPaper00048644 (31):
acdh-1, act-4, acy-1, ard-1, C25H3.10, cpl-1, dhs-23, eef-1A.2, F22B8.7, F44D12.2, got-2.2, hsp-16.11, hsp-16.48, hsp-43, ifb-1, ifc-2, ifd-1, isp-1, lec-2, lec-3, lec-6, nduf-9, nep-17, pdhb-1, rmd-2,
trk-1, ule-1, vdac-1, vps-41, Y69A2AR.18, zmp-3

Genes expressed here: enriched, WBPaper00048644; WBPaper00051039 (12):
- npp-10 (Nuclear pore complex protein Nup98)
- gly-7 (Polypeptide N-acetylgalactosaminyltransferase;Protein-UDP acetylgalactosaminyltransferase 7;putative N-acetylgalactosaminyltransferase 7)
- clik-1 (Calponin-like protein OV9M)
- tbb-1 (Tubulin beta chain)
- lmn-1 (Lamin-1)
- mrp-7 (Multidrug resistance protein mrp-7)
- ZK1058.9 (uncharacterized protein)
- ddx-17 (RNA helicase)
- lec-1 (32 kDa beta-galactoside-binding lectin;Galectin)
- enol-1 (Enolase)
- vav-1 (Protein vav;Protein vav-1)
- prp-19 (Pre-mRNA-processing factor 19)

Genes expressed here: enriched, WBPaper00048644; WBPaper00051039; WBPaper00061651 (4):
pab-1, rps-12, rpl-30, rpsa-1

Genes expressed here: enriched, WBPaper00051039 (3177):
aak-1, aakg-1, aakg-5, aap-1, aars-1, aars-2, aat-2, aat-3, aat-9, abcf-2, abcf-3, abhd-11.2, abhd-12, abtm-1, acbp-5, acdh-13, acl-3, acl-9, aco-2, acs-11, acs-13, act-1, act-3, adbp-1, adm-2,
adsl-1, adss-1, afd-1, agef-1, agl-1, agt-1, ahsa-1, aip-1, aipr-1, akap-1, akt-1, alfa-1, algn-1, algn-10, algn-11, algn-12, algn-13, algn-2, algn-3, algn-5, algn-8, algn-9, alh-6, alh-9, alkb-1,
alkb-7, alkb-8, alx-1, amx-1, aos-1, apb-1, apb-3, apd-3, apg-1, aph-1, aph-2, apm-3, apn-1, aps-1, aps-3, aptf-2, aqp-7, arch-1, arf-1, arf-5, arf-6, ari-1.4, ari-2, arid-1, ark-1,
arl-1, arl-5, arl-8, arp-1, arp-11, arp-6, arrd-13, arrd-2, arv-1, arx-1, arx-3, arx-4, arx-5, arx-6, arx-7, ascc-1, asd-2, asna-1, asna-2, asps-1, atad-3, atg-10, atg-13, atg-16.2, atg-18,
atg-3, atg-4.1, atg-5, atg-7, atg-9, atgl-1, atgp-2, ath-1, atl-1, atp-4, attf-6, azin-1, B0001.3, B0025.7, B0035.15, B0041.11, B0041.5, B0205.8, B0212.3, B0228.6, B0250.3, B0250.5, B0250.7, B0285.3, B0361.9,
B0391.8, B0393.5, B0495.5, B0511.2, B0545.4, B0546.4, baf-1, bath-12, bath-21, bath-22, bath-23, bath-34, bath-36, bath-39, bath-40, bath-44, bath-6, bath-7, baz-2, bca-2, bcas-2, bec-1, bed-1, best-20, bet-1,
bir-1, bli-4, blos-1, blos-2, blos-4, blos-7, blos-8, bltp-2, bmy-1, bpl-1, bpnt-1, bra-1, brap-2, brc-2, bre-3, bre-4, bre-5, bris-1, btb-12, btbd-10, C01A2.4, C01B10.9, C01G10.10, C01G12.12, C01G6.4,
C02F12.8, C02F5.12, C02F5.3, C03F11.4, C03H5.5, C04E7.5, C04F5.8, C04G2.14, C04G6.4, C05C8.1, C05C9.3, C05D11.1, C05D9.12, C05D9.7, C06A1.12, C06A1.4, C06A6.4, C07E3.9, C08A9.11, C08B11.9, C08B6.8, C08F8.2, C08F8.9, C08G9.1, C08H9.16,
C09D4.4, C09E7.7, C09F5.1, C09G4.4, C10C6.9, C10E2.5, C11D2.4, C11D2.7, C11H1.7, C13B4.1, C13G3.1, C14B1.3, C14B1.7, C14C10.2, C14F11.4, C15C6.3, C15C7.6, C15C8.4, C15C8.7, C15F1.8, C16A11.2, C16A3.6, C16C10.4, C16C10.8, C16C2.4,
C16C8.20, C16D9.10, C17E4.20, C17E7.12, C17G1.2, C17G1.5, C17H12.2, C18D11.3, C18E3.3, C23G10.2, C23H3.5, C24D10.4, C24G6.8, C24H11.5, C25A11.2, C25D7.10, C25G4.2, C25G4.3, C25H3.14, C25H3.17, C25H3.3, C26B2.7, C26B9.3, C26D10.3, C27A7.5,
C27C12.1, C27F2.4, C27F2.7, C27F2.9, C27H6.8, C29E4.12, C29E4.15, C29F5.1, C29F7.10, C30B5.2, C30H6.8, C31E10.5, C32D5.8, C33A11.2, C33A12.3, C33B4.4, C33E10.1, C33E10.3, C34B4.2, C34C12.8, C34D4.4, C34F6.9, C35D10.1, C35D10.10, C35D10.5,
C37C3.1, C37H5.14, C37H5.5, C38D4.10, C41A3.2, C42D4.18, C43E11.12, C44B12.3, C44B12.9, C44C1.1, C44E4.5, C46C2.6, C46C2.7, C46E10.8, C46E10.9, C46F11.5, C46F11.6, C46H3.2, C47B2.2, C47B2.9, C47D12.5, C47G2.3, C47G2.4, C49A1.10, C49C3.8,
C49H3.4, C50D2.10, C50F4.6, C52A10.3, C52E4.8, C53A5.16, C53A5.17, C53D5.1, C53H9.3, C55A6.10, C56C10.7, C56G2.15, cah-1, cal-5, calm-1, cam-1, cand-1, cap-2, casy-1, catp-8, cblc-1, cbp-1, CC8.2, ccar-1, ccch-3,
ccct-1, ccdc-12, ccdc-47, ccdc-55, ccep-97, ccg-1, cchl-1, ccpp-1, cct-1, cct-2, cct-3, cct-4, cct-5, cct-6, CD4.10, cdc-37, cdc-42, cdd-2, cdgs-1, cdh-4, cdk-5, cdk-7, cdk-8, cdkr-3, cdr-7,
cdt-2, cebp-2, cec-10, cec-7, ced-1, ced-10, ced-12, ced-2, ced-5, ced-6, ced-8, ced-9, ceh-100, ceh-20, ceh-21, ceh-40, ceh-44, ceh-58, ceh-74, ceh-82, ceh-91, cerk-1, cert-1, cex-1, cfp-1,
cgef-1, chaf-1, chaf-2, chat-1, chch-3, chdh-1, chdp-1, chk-2, chmp-7, chp-1, chpf-1, chs-1, ciao-1, cip-2A, cir-1, cisd-3.1, cit-1.2, citk-1, cku-70, cle-1, clec-126, clec-149, clh-1, clh-5, clh-6,
clic-1, clk-1, cln-3.2, clp-1, clp-2, clp-7, clpp-1, clr-1, cls-2, cmd-1, cmtr-1, cmtr-2, cnep-1, cni-1, cnt-2, cnx-1, coa-1, coa-3, coa-4, coa-6, coa-7, cogc-2, cogc-3, cogc-4, cogc-5,
cogc-6, cogc-8, coh-4, col-38, copa-1, copb-1, copb-2, copd-1, copz-1, coq-2, coq-3, coq-4, coq-5, coq-6, coq-8, cox-11, cox-14, cox-15, cox-18, cox-19, cpd-2, cps-6, cpsf-1, cpsf-3, cpt-1,
cra-1, crls-1, crml-1, crn-1, crn-2, crn-3, crn-5, csb-1, csk-1, csn-1, csn-2, csn-4, csn-6, csnk-1, ctf-18, ctf-8, ctg-1, ctl-3, ctn-1, ctns-1, ctsa-1.1, cul-1, cul-3, cul-5, cup-2,
cus-2, cutc-1, cutl-26, cwc-15, cwf-19L1, cwf-19L2, cya-1, cyc-2.1, cyh-1, cyk-3, cyld-1, cyn-11, cyn-15, cyn-16, cyn-8, cyp-31A3, cyp-31A5, cytb-5.2, cyy-1, D1014.4, D1054.1, D1054.3, D1069.3, D2005.3, D2023.8,
D2030.11, D2092.4, D2096.10, D2096.16, D2096.5, dab-1, dad-1, daf-15, daf-19, daf-25, daf-31, daf-4, dagl-2, dap-3, dars-2, dbn-1, dcaf-1, dcn-1, dcp-66, dcs-1, ddl-1, ddl-3, ddo-3, ddp-1, ddx-19,
ddx-35, ddx-46, denn-4, depd-5, der-2, dgn-1, dgtr-1, dhhc-1, dhhc-3, dhhc-4, dhhc-7, dhs-11, dhs-12, dhs-13, dhs-17, dhs-19, dhs-27, dib-1, dif-1, dip-2, dis-3, disl-2, djr-1.1, dkf-1, dkf-2,
dlat-1, dlat-2, dlgr-1, dli-1, dlst-1, dmd-9, dmsr-4, dnc-1, dnc-2, dnc-3, dnc-5, dnc-6, dnj-1, dnj-12, dnj-13, dnj-15, dnj-16, dnj-17, dnj-18, dnj-19, dnj-2, dnj-21, dnj-22, dnj-25, dnj-26,
dnj-27, dnj-28, dnj-3, dnj-30, dnj-4, dnj-8, dnj-9, dot-1.1, dpf-3, dpf-4, dpf-5, dph-2, dph-5, dph-6, dph-7, dpm-1, dpm-3, dpt-1, dpy-10, dpy-11, dpy-19, dpy-21, dpy-30, drh-1, drr-2,
dsb-2, dsbn-1, dsl-2, dtmk-1, duo-3, dus-2, dxbp-1, dyf-3, dylt-1, dyn-1, dyrb-1, E01B7.2, E01G4.5, E02A10.3, E02D9.1, E02H1.5, E02H1.6, eak-7, ears-1, ears-2, eas-1, eat-20, eat-3, ebax-1, ebp-1,
ech-1.2, ech-2, ecps-1, ecps-2, eea-1, eel-1, eelo-1, eelo-2, efa-6, efhd-1, efl-1, efl-2, efn-3, efr-3, efsc-1, egl-18, egl-26, egl-6, egli-1, ego-2, egrh-2, egrh-3, ehbp-1, ehs-1, eif-1,
eif-1.A, eif-2A, eif-2alpha, eif-2Balpha, eif-2Bbeta, eif-2Bdelta, eif-2Bepsilon, eif-2beta, eif-2D, eif-3.B, eif-3.F, eif-3.H, eif-3.I, eif-3.J, eif-3.L, eipr-1, ekl-4, ekl-5, ekl-7, elb-1, elks-1, elof-1, elpc-1, elpc-2, elpc-3,
emb-30, emb-5, emb-9, emc-1, emc-2, emc-3, emc-5, emc-6, enri-1, ensa-1, ent-1, ent-5, ent-7, enu-3.3, enu-3.4, enu-3.5, eor-1, eor-2, epc-1, epg-5, epg-6, epg-8, epn-1, erd-2.2, erg-28,
eri-1, eri-3, eri-5, eri-6, eri-9, ero-1, erp-44.1, erp-44.2, etfr-1, evl-14, exc-4, exl-1, exoc-7, exoc-8, exos-1, exos-2, exos-4.1, exos-4.2, exos-7, exos-9, E_BE45912.2, F01D5.10, F01F1.2, F01F1.3, F02D10.6,
F02E9.1, F02E9.5, F02H6.1, F07C6.4, F07F6.8, F08F8.7, F09E5.10, F09E5.11, F09E5.7, F09E5.8, F09G2.2, F09G8.7, F10C2.5, F10D7.5, F10E7.5, F10E7.6, F10E9.4, F10E9.7, F10G7.10, F10G7.5, F10G7.9, F10G8.9, F11A10.6, F11A5.14, F11A5.18,
F11A5.9, F11C1.7, F11G11.5, F13C5.2, F13G3.10, F13G3.7, F14B4.1, F14D2.14, F14E5.2, F14H12.6, F14H12.7, F14H12.8, F14H3.3, F14H3.4, F16A11.1, F17A2.13, F18A11.6, F19B10.1, F19B6.1, F19C6.2, F19C7.3, F19F10.13, F20C5.10, F20D12.12, F20G2.3,
F20G4.2, F21F3.6, F21F3.7, F22B5.10, F22D6.14, F22E5.17, F22G12.4, F22H10.5, F23C8.8, F23F1.5, F23H11.2, F23H11.4, F23H12.10, F25B4.4, F25B4.7, F25B5.6, F25E5.1, F25G6.16, F25G6.8, F25G6.9, F25H2.15, F25H2.7, F25H9.2, F25H9.7, F26D11.1,
F26F4.12, F26G1.1, F26H9.5, F27B3.7, F28B3.10, F28B3.6, F28C1.1, F28C6.8, F28D9.4, F28H6.4, F29B9.8, F29C4.4, F30A10.15, F30A10.9, F30F8.9, F30H5.5, F31A3.5, F31A9.2, F31D4.2, F31F6.1, F32A11.1, F32D8.14, F32D8.4, F33G12.6, F33H2.6,
F34D10.4, F35A5.8, F35B3.10, F35D11.1, F35D11.4, F35G2.1, F35G2.3, F36A2.3, F36D3.1, F36D4.5, F36H5.4, F37A4.2, F37B12.3, F37B4.10, F38A1.8, F38A5.2, F38G1.3, F39B2.3, F39G3.3, F39H11.1, F39H2.3, F40A3.3, F40F11.3, F40F4.7, F40F8.1,
F40F8.3, F40G12.14, F40G12.4, F40H3.6, F41G4.8, F41H10.3, F41H10.4, F42A10.5, F42A6.6, F43D2.2, F43E2.1, F43G6.3, F43G6.4, F43G9.13, F43H9.3, F44B9.5, F44E2.3, F44E2.6, F44E2.9, F44E7.17, F44E7.9, F44G4.1, F44G4.3, F45B8.5, F45E12.5,
F45F2.9, F45G2.8, F45G2.9, F45H11.8, F46B6.12, F46B6.6, F46C3.4, F46C5.9, F46C8.1, F46F11.1, F46F11.7, F46F3.14, F47G3.3, F48C1.6, F48E3.6, F48E8.2, F48E8.3, F48E8.4, F49C12.11, F49C12.12, F49D11.10, F49E8.6, F52A8.1, F52B11.2, F52B5.7,
F52C12.2, F52C12.6, F52C9.3, F52D10.2, F52D2.12, F52D2.7, F52H2.5, F53A3.7, F53B3.5, F53C11.4, F53C11.5, F53E10.6, F53E4.1, F53F1.2, F53F10.8, F53F4.16, F53H1.3, F53H2.3, F53H2.4, F54B3.1, F54C4.4, F54C8.7, F54C9.9, F54D5.7, F54D8.6,
F54F11.6, F54F2.9, F55A11.1, F55A11.4, F55A12.2, F55D12.5, F55F10.1, F56B3.11, F56B3.2, F56C9.10, F56D1.1, F56D5.4, F56D6.16, F56G4.6, F56H6.14, F56H6.16, F57B10.8, F58B3.4, F58H1.8, F59A2.5, F59B2.9, F59C6.12, F59C6.15, F59C6.18, F59C6.19,
F59D12.5, F59E12.6, famh-136, famp-1, far-1, fars-2, fars-3, fask-1, fasn-1, fath-1, fbxa-106, fbxa-122, fbxa-123, fbxa-124, fbxa-191, fbxa-197, fbxa-198, fbxa-200, fbxa-203, fbxa-207, fbxa-212, fbxb-7, fbxc-32, fbxc-45, fbxc-46,
fbxl-1, fbxl-3, fce-1, fcho-1, fdx-2, fem-2, fhip-1, fic-1, figo-1, fipp-1, fkb-5, fkb-7, fkh-3, fkh-6, flad-1, flap-1, flcn-1, fld-1, flh-1, flh-2, flh-3, fmo-4, fnci-1, fndc-1, fnip-2,
fntb-1, fox-1, fre-1, frg-1, frh-1, frl-1, frm-1, frm-4, frm-7, fubl-1, fubl-2, fum-1, fust-1, fzo-1, fzr-1, fzy-1, gadr-2, gadr-3, gale-1, gcc-2, gck-1, gck-3, gcn-1, gcn-2, gcna-1,
gcs-1, gcsh-2, gei-17, gei-4, gen-1, gex-2, gex-4, gfi-2, gfm-1, ggtb-1, git-1, gldi-2, gldi-3, gldi-4, gldi-6, gldi-8, glel-1, glod-4, glrx-10, glrx-21, glrx-22, glrx-3, glrx-5, gly-10, gly-12,
gly-20, gly-3, gmn-1, gmps-1, gna-2, gnrr-2, gnrr-5, goa-1, golg-2, golg-5, gop-1, gos-28, gpa-1, gpa-16, gpap-1, gpc-2, gpch-1, gpcp-2, gpdh-2, gphr-1, gpi-1, gpr-158, gpx-4, gpx-6, gro-1,
gsp-1, gsp-2, gsr-1, gss-1, gst-1, gst-12, gst-16, gst-32, gsto-3, gtap-1, gtap-2, gtf-2E1, gtf-2F1, gtf-2F2, gtf-2H2C, gtf-2H3, gtf-2H4, gtf-2H5, gtnt-28, gtnt-51, guk-1, gvd-1, gyf-1, H04D03.6, H04M03.3,
H20J04.4, H20J04.9, H27A22.1, H28G03.2, H35B03.2, H43I07.1, haf-2, haf-3, hal-2, hal-3, hap-1, har-1, hars-1, hasp-1, hcp-2, hcp-6, hda-10, hecd-1, helq-1, her-1, herc-1, hex-1, hex-3, hex-4, hgap-1,
hgap-2, hgrs-1, him-14, him-6, him-8, hint-1, hira-1, his-1, his-18, his-2, his-3, his-31, his-38, his-40, his-5, his-55, his-57, his-59, his-6, his-60, his-62, his-67, his-7, his-72, his-8,
hlh-3, hmg-1.2, hmg-20, hmgr-1, hmgs-1, hmp-1, hmr-1, hmt-1, hnd-1, homt-1, hpk-1, hpo-10, hpo-11, hpo-12, hpo-27, hpo-29, hpo-31, hpo-35, hpo-38, hpo-40, hpo-42, hpr-9, hrde-4, hrpc-1, hrpf-2,
hrpr-1, hrpu-1, hsb-1, hse-5, hsp-16.2, hsp-16.20, hsp-4, hsp-6, hsp-70, hsr-9, hst-2, hst-6, htip-2, htp-2, hum-1, hum-2, hum-7, hut-1, hxk-2, hyl-1, iars-2, idha-1, idhg-1, idi-1, idpp-7,
ift-43, igcm-4, iglr-2, iglr-3, ilcr-2, ile-1, immp-1, immp-2, imp-2, imp-3, impt-1, inft-2, ing-3, ins-5, intk-1, ints-13, ints-2, ints-3, ints-4, ints-5, ints-8, ints-9, inx-11, inx-12, inx-13,
inx-21, inx-5, ipla-2, ipla-3, ipla-6, ippk-1, ire-1, iscu-1, istr-1, isy-1, itsn-1, ivph-3, jamp-1, JC8.7, jhdm-1, jmjd-2, jmjd-4, jmjd-5, jtr-1, K01A2.5, K02B12.2, K02B7.3, K02F3.12, K02F3.2, K03B4.1,
K04G2.10, K05C4.2, K05F1.6, K07A1.10, K07A1.13, K07A1.15, K07A12.1, K07B1.4, K07C5.2, K07C5.3, K07D4.1, K07F5.12, K07F5.15, K08B5.8, K08C7.6, K08E4.3, K08F11.6, K09E9.3, K09E9.7, K09H9.1, K10C3.4, K11D12.11, K11D12.7, K11H12.1, K11H12.8,
K11H3.8, K12B6.8, kbp-4, kcmf-1, kel-20, kel-3, kin-18, kin-3, klp-12, klp-20, knl-3, kxd-1, lars-2, lbp-1, lbp-4, lcmt-1, ldh-1, lelo-1, lem-2, lem-4, lep-2, let-2, let-268, let-355, let-363,
let-49, let-526, let-607, let-630, let-70, let-721, let-765, let-858, letm-1, lgc-40, lgg-1, lgg-2, lhgd-1, lhpp-1, lias-1, lido-1, lido-11, lido-12, lido-13, lido-5, lido-7, lido-8, lido-9, lig-4, lim-7,
lin-11, lin-15A, lin-37, lin-38, lin-45, lin-52, lin-56, lin-59, lin-65, lin-7, lin-9, linc-63, lipt-1, lir-1, lis-1, lit-1, lite-1, lmd-3, lmtr-2, lmtr-3, lnkn-1, lntl-1, lonp-1, lpd-3, lpd-9,
lpl-1, lrg-1, lron-10, lrpr-1, lsd-1, lsm-3, lsm-6, lsm-7, lsm-8, lst-4, lst-6, lsy-12, lsy-13, lsy-2, ltah-1.1, luc-7L, M01B12.4, M01E11.1, M01E5.2, M01E5.3, M01F1.4, M01G12.14, M01G5.1, M01H9.3, M02B1.3,
M02D8.3, M03B6.4, M03C11.3, M04B2.4, M04F3.2, M04F3.5, M05D6.5, M106.7, M110.10, M110.3, M151.7, M57.2, M60.6, M70.5, mab-20, madd-3, madf-1, maea-1, magi-1, magu-4, manf-1, mans-1, mans-4, map-1, marb-1,
mars-2, mat-1, mau-2, mbf-1, mbk-2, mbtr-1, mca-1, mcat-1, mcd-1, mcm-10, mcm-3AP, mct-5, mdmh-35, mdt-1.2, mdt-10, mdt-17, mdt-19, mdt-20, mdt-27, mdt-28, mdt-30, mdt-31, mdt-4, mdt-6, mdt-8,
mdt-9, mec-15, mec-8, mecr-1, mek-1, mel-11, melo-1, memb-1, memi-1, memi-2, metl-1, metl-18, metl-6, metl-9, mfap-1, mff-1, mff-2, mib-1, mics-1, micu-1, micu-3, mig-38, mig-5, miro-1, miro-3,
mis-12, mix-1, mlc-7, mlcd-1, mlh-1, mlt-10, mma-1, mmaa-1, mms-19, mnat-1, moag-4, mob-3, moc-1, moc-3, mog-2, mog-4, mog-5, mog-7, mom-1, mon-2, mop-25.1, mop-25.2, mop-25.3, mpdu-1, mppa-1,
mppb-1, mpst-1, mpst-7, mrck-1, mrp-6, mrp-8, mrpl-1, mrpl-11, mrpl-15, mrpl-16, mrpl-17, mrpl-18, mrpl-19, mrpl-2, mrpl-20, mrpl-21, mrpl-22, mrpl-23, mrpl-24, mrpl-28, mrpl-30, mrpl-32, mrpl-34, mrpl-35, mrpl-36,
mrpl-37, mrpl-38, mrpl-39, mrpl-4, mrpl-40, mrpl-41, mrpl-47, mrpl-48, mrpl-49, mrpl-50, mrpl-51, mrpl-53, mrpl-54, mrpl-55, mrpl-58, mrpl-9, mrps-11, mrps-12, mrps-14, mrps-15, mrps-16, mrps-17, mrps-18.C, mrps-18A, mrps-18C,
mrps-21, mrps-23, mrps-24, mrps-25, mrps-26, mrps-27, mrps-28, mrps-30, mrps-33, mrps-34, mrps-35, mrps-5, mrps-6, mrps-7, mrps-9, mrt-2, msa-1, mstr-1, mtch-1, mtcu-2, mter-4, mtg-1, mtm-1, mtm-10, mtm-3,
mtm-6, mtm-9, mtq-2, mtrf-1L, mtrr-1, mttu-1, mtx-2, mup-2, mutd-1, mvb-12, mvk-1, mxl-1, mxt-1, myrf-1, myrf-2, mys-1, mzt-1, nabp-1, nac-3, nadk-2, nars-1, nars-2, natb-1, natc-1, natc-2,
natc-3, nbet-1, ncbp-2, ncl-1, ncx-3, ndc-80, ndrr-1, ndrr-2, ndua-1, ndua-5, nduc-2, ndx-4, ndx-6, ndx-9, ned-8, nefr-1, nep-1, nepr-1, nfi-1, nfs-1, nft-1, nfu-1, nfx-1, nfya-1, nfya-2,
ngat-1, nhj-1, nhl-3, nhr-12, nhr-13, nhr-158, nhr-17, nhr-181, nhr-194, nhr-20, nhr-207, nhr-21, nhr-249, nhr-34, nhr-47, nhr-49, nhr-61, nhr-66, nhr-71, nipa-1, nish-1, nkcc-1, nmad-1, nmrk-1, noa-1,
nol-14, nol-16, nol-53, nol-9, nono-1, nonu-1, nosr-1, nova-1, npl-4.1, npl-4.2, npp-12, npp-13, npp-2, npp-24, npp-3, npp-7, nprl-2, nprt-1, nra-2, nra-3, nrde-1, nrde-4, nse-1, nsf-1, nsph-1.2,
nssp-71, nstp-1, nstp-4, nstp-5, nsun-2, nsun-4, nsun-5, nta-1, nte-1, ntl-11, ntl-2.1, ntl-3, ntl-4, ntp-1, nuaf-3, nuaf-5, nuaf-6, nuaf-7, nubp-1, nud-2, num-1, nuo-2, nurf-1, nxt-1, nyn-1,
nyn-2, ocrl-1, odr-4, odr-8, ola-1, ooc-5, orai-1, orc-3, orc-5, osm-1, ost-1, osta-3, otub-1, otub-2, oxa-1, oxi-1, oxy-4, paa-1, pac-1, pacs-1, pad-1, pals-34, pam-1, panl-3, pap-1,
paqr-1, paqr-2, par-5, par-6, parn-2, parp-1, pars-1, pars-2, pas-3, pas-4, pas-6, pas-7, pash-1, pat-10, pat-3, pbs-1, pbs-2, pbs-3, pbs-4, pbs-5, pbs-6, pbs-7, pcaf-1, pcbd-1, pcm-1,
pdcd-2, pde-2, pdha-1, pdhk-2, pdi-1, pdk-1, pdpr-1, pdr-1, pdtf-1, pdxk-1, peli-1, pelo-1, pen-2, perm-1, perm-5, pfd-1, pfd-2, pfd-4, pfd-5, pfn-1, pfs-2, pgam-5, pgap-1, pgap-2, pgs-1
